Organism: Mus musculus
Source: miEAA, GO Annotations indirect mature

microRNAs (61):
mmu-miR-3473b, mmu-miR-3085-3p, mmu-miR-495-3p, mmu-miR-511-5p, mmu-miR-350-3p, mmu-miR-5125, mmu-miR-669b-5p, mmu-miR-9-5p, mmu-miR-3064-5p, mmu-miR-5127, mmu-miR-1896, mmu-miR-129-1-3p, mmu-miR-129-5p, mmu-miR-3110-5p, mmu-miR-223-3p, mmu-miR-1264-3p, mmu-miR-425-5p, mmu-miR-3087-3p, mmu-miR-3470b, mmu-miR-1192, mmu-miR-5119, mmu-miR-677-5p, mmu-miR-17-5p, mmu-miR-466q, mmu-miR-5101,
mmu-miR-706, mmu-miR-27a-3p, mmu-miR-543-3p, mmu-let-7b-5p, mmu-miR-466f-3p, mmu-miR-139-5p, mmu-miR-290a-5p, mmu-miR-218-5p, mmu-miR-1955-3p, mmu-miR-149-5p, mmu-miR-6418-3p, mmu-miR-342-3p, mmu-miR-467f, mmu-miR-329-3p, mmu-miR-881-3p, mmu-miR-27b-3p, mmu-miR-292a-5p, mmu-miR-136-5p, mmu-miR-203-3p, mmu-miR-129-2-3p, mmu-miR-1981-5p, mmu-miR-669c-3p, mmu-miR-1971, mmu-miR-186-5p, mmu-miR-362-3p,
mmu-miR-673-5p, mmu-miR-3083-5p, mmu-miR-1927, mmu-miR-150-5p, mmu-miR-3962, mmu-miR-340-5p, mmu-miR-6934-3p, mmu-miR-3471, mmu-miR-672-5p, mmu-miR-297a-5p, mmu-miR-544-5p

microRNA set: RNA polymerase II complex binding (GO:0000993)
